epithelial cell proliferation involved in prostatic bud elongation
Homo sapiens, Gene Ontology annotations

The multiplication of epithelial cells, contributing to the expansion of the primary prostatic bud.

Identifier: GO:0060517
Parent terms: is a epithelial cell proliferation involved in prostate gland development; part of primary prostatic bud elongation
Aspect: biological process
Evidence codes: ISS sequence or structural similarity

Genes annotated directly (1):
- SOX9 (SRY-box transcription factor 9): involved in, ISS
